# spinocerebellar ataxia 37

Organism: Xenopus tropicalis
Source: Alliance of Genome Resources disease annotations
Evidence codes: IEA electronic annotation

An autosomal dominant cerebellar ataxia that is characterized by progressive ataxia and dysarthria, presenting in mid-adulthood, and has material basis in mutation to the DAB1 gene.

Associated genes (1):
- dab1 (Dab, reelin signal transducer, homolog 1): implicated via orthology, IEA based on DAB1 (Hsa)

Identifier: DOID:0050984
Synonyms: SCA37; spinocerebellar ataxia type 37
Parent terms: is a autosomal dominant cerebellar ataxia
